Organism: Homo sapiens
Source: MSigDB 2026.2.Hs, GO cellular component

Members (14):
- CACNG7 (calcium voltage-gated channel auxiliary subunit gamma 7)
- CACNA2D3 (calcium voltage-gated channel auxiliary subunit alpha2delta 3)
- CACNA1D (calcium voltage-gated channel subunit alpha1 D)
- CACNA1S (calcium voltage-gated channel subunit alpha1 S)
- CACNG8 (calcium voltage-gated channel auxiliary subunit gamma 8)
- CACNB2 (calcium voltage-gated channel auxiliary subunit beta 2)
- CACNA2D1 (calcium voltage-gated channel auxiliary subunit alpha2delta 1)
- CACNG1 (calcium voltage-gated channel auxiliary subunit gamma 1)
- CACNB4 (calcium voltage-gated channel auxiliary subunit beta 4)
- CACNG6 (calcium voltage-gated channel auxiliary subunit gamma 6)
- CACNB3 (calcium voltage-gated channel auxiliary subunit beta 3)
- CACNA1C (calcium voltage-gated channel subunit alpha1 C)
- CACNG4 (calcium voltage-gated channel auxiliary subunit gamma 4)
- CACNB1 (calcium voltage-gated channel auxiliary subunit beta 1)

Gene set: GOCC_L_TYPE_VOLTAGE_GATED_CALCIUM_CHANNEL_COMPLEX
L-type voltage-gated calcium channel complex
Exact source: GO:1990454
